Life stage: 7-10 days post-L4 adult hermaphrodite Ce
Species: Caenorhabditis elegans
Database: WormBase development annotations
Description: At 20 Centigrade: 7-10 days after L4-adult molt. 10-13 days after first cleavage.
Identifier: WBls:0000070
Parent terms: is a occurrent; is a C. elegans life stage occurring during adulthood; part of adult hermaphrodite Ce

Genes expressed at this stage (4):
- lin-14 (Protein lin-14): WBPaper00026999
- lin-4 (ncRNA): WBPaper00026999
- mir-228 (ncRNA): WBPaper00045768
- set-18 (Histone-lysine N-methyltransferase set-18): WBPaper00053790
